Pentose phosphate shunt (PPS)
Drosophila melanogaster, FlyBase metabolic pathways

Identifier: FBgg0002028
Parent terms: subgroup of Carbohydrate metabolism (CARMET)

Members (7):
CG8036 Pgd Pgls Rpe Rpi Taldo Zw
